Organism: Drosophila melanogaster
Source: Alliance of Genome Resources curated wild-type expression

Genes expressed here (3):
- spas (spastin): (embryonic stage 13, RNA in situ) PMID:12908108
- toy (twin of eyeless): (embryonic stage 16, immunohistochemistry) PMID:11335113; (embryonic stage 17, immunohistochemistry) PMID:11335113; 5 more
- ey (eyeless): (embryonic stage 16, immunohistochemistry) PMID:11335113; (embryonic stage 9, RNA in situ) PMID:11335113; 17 more

Further genes annotated to more specific terms (4):
mthl3, Ubx, Antp, Con

Structure: embryonic VNC neuromere
Neuromere of the embryonic ventral nerve cord.
Identifier: FBbt:00001087
Synonyms: embryonic ventral neuromere
Parent terms: is a embryonic neuromere; part of embryonic ventral nerve cord
Child terms with annotated genes: embryonic thoracic neuromere (3); embryonic abdominal neuromere (4)
